cleavage furrow
Macaca mulatta, Gene Ontology annotations

The cleavage furrow is a plasma membrane invagination at the cell division site. The cleavage furrow begins as a shallow groove and eventually deepens to divide the cytoplasm.

Identifier: GO:0032154
Parent terms: is a plasma membrane region; part of cell division site
Aspect: cellular component
Evidence codes: IBA biological aspect of ancestor; IEA electronic annotation

Genes annotated directly (7):
- DIAPH3 (diaphanous related formin 3): is active in, IEA
- EXOC7 (exocyst complex component 7): is active in, IEA
- RAB11FIP3 (RAB11 family interacting protein 3): is active in, IBA | located in, IEA
- RHOA (ras homolog family member A): located in, IEA | colocalizes with, IEA
- SPIRE2 (spire type actin nucleation factor 2): colocalizes with, IEA
- WDR73 (WD repeat domain 73): located in, IEA | colocalizes with, IEA
- ZFYVE19 (zinc finger FYVE-type containing 19): is active in, IBA | located in, IEA

Genes annotated directly: located in, IEA (35):
ANKRD45, ARF6, CEP55, CERS5, ECT2, FSD1, HMCN1, HMCN2, HTR3A, ICAM2, LOC695267, MASTL, MEN1, MYH10, MYH9, NDE1, NF2, PKN1, PKN2, PLCD3, PLK4, PPM1J, PPP1CC, PSD, PSTPIP1,
RAB11A, RAB21, RALA, RHOB, RHOC, SEPTIN2, SEPTIN4, SEPTIN6, SEPTIN7, SSH1

Genes annotated directly: located in, IEA | is active in, IBA (4):
RACGAP1 STAMBP MYLK RAB11FIP4
